GO term: copper ion transmembrane transporter activity
Species: Macaca mulatta
Database: Gene Ontology annotations
Description: Enables the transfer of copper (Cu) ions from one side of a membrane to the other.
Identifier: GO:0005375
Parent terms: is a transition metal ion transmembrane transporter activity
Child terms with annotated genes: P-type monovalent copper transporter activity (2)
Aspect: molecular function
Evidence codes: IBA biological aspect of ancestor; IEA electronic annotation

Genes annotated directly (1):
- SLC31A1 (solute carrier family 31 member 1): enables, IBA; IEA

Genes annotated directly: enables, IEA (6):
- SLC46A3 (solute carrier family 46 member 3)
- SLC11A2 (solute carrier family 11 member 2)
- SLC31A2 (solute carrier family 31 member 2)
- ATP7A (ATPase copper transporting alpha)
- ATP7B (ATPase copper transporting beta)
- SLC39A11 (solute carrier family 39 member 11)
